TG(22:5(4Z,7Z,10Z,13Z,16Z)/20:3(5Z,8Z,11Z)/22:5(4Z,7Z,10Z,13Z,16Z))
Homo sapiens, Harmonizome dataset HMDB Metabolites of Enzymes

Link: http://www.hmdb.ca/metabolites/HMDB55005
Set type: metabolite
Association: protein-metabolite associations by manual literature curation
Measurement: association by literature curation

Genes (34):
- APOA1 (apolipoprotein A1)
- APOA4 (apolipoprotein A4)
- APOA5 (apolipoprotein A5)
- APOB (apolipoprotein B)
- APOC3 (apolipoprotein C3)
- APOE (apolipoprotein E)
- CD36 (CD36 molecule (CD36 blood group))
- CEL (carboxyl ester lipase)
- CES1 (carboxylesterase 1)
- CETP (cholesteryl ester transfer protein)
- CPT1A (carnitine palmitoyltransferase 1A)
- CPT1B (carnitine palmitoyltransferase 1B)
- CPT2 (carnitine palmitoyltransferase 2)
- DGAT1 (diacylglycerol O-acyltransferase 1)
- DGAT2 (diacylglycerol O-acyltransferase 2)
- LIPA (lipase A, lysosomal acid type)
- LIPC (lipase C, hepatic type)
- LIPE (lipase E, hormone sensitive type)
- LIPF (lipase F, gastric type)
- LIPG (lipase G, endothelial type)
- LPL (lipoprotein lipase)
- MGLL (monoglyceride lipase)
- MOGAT1 (monoacylglycerol O-acyltransferase 1)
- MOGAT2 (monoacylglycerol O-acyltransferase 2)
- MOGAT3 (monoacylglycerol O-acyltransferase 3)
- MTTP (microsomal triglyceride transfer protein)
- P4HB (prolyl 4-hydroxylase subunit beta)
- PLB1 (phospholipase B1)
- PNLIP (pancreatic lipase)
- PNLIPRP1 (pancreatic lipase related protein 1)
- PNLIPRP2 (pancreatic lipase related protein 2 (gene/pseudogene))
- PNPLA3 (patatin like domain 3, 1-acylglycerol-3-phosphate O-acyltransferase)
- PNPLA4 (patatin like domain 4, phospholipase and triacylglycerol lipase)
- SLC27A1 (solute carrier family 27 member 1)
